Gene list: ZNF211_TARGET_GENES
Species: Homo sapiens
Database: MSigDB 2026.2.Hs, GTRD transcription factor targets
Description: Genes containing one or more binding sites for UniProt:Q13398 (ZNF211) in their promoter regions (TSS -1000,+100 bp) as identified by GTRD version 20.06 ChIP-seq harmonization.
Publication: PMID 30445619
Exact source: Q13398

Members (8):
RPL9P29, RNU6-406P, MSH2, RN7SKP200, E2F5, CNN2P9, ENSG00000286514, ATP6V1E1P3
